Organism: Homo sapiens
Source: Harmonizome dataset Pathway Commons Protein-Protein Interactions
Set type: interacting protein
Association: protein-protein associations from low-throughput or high-throughput protein-protein interaction data
Measurement: association by data aggregation

Genes (209):
A1BG, A2M, ABRAXAS2, ACTA1, ACTA2, ACTB, ACTBL2, ACTC1, ACTG1, ACTG2, ACTR2, AGO2, AHSG, AKAP6, ALB, AMBP, APCS, APOA1, APOA2, APOA4, APOC1, APOC2, APOC3, APOE, APOM,
ASAP1, ASPM, ATG9A, AZI2, BABAM2, C1R, C1S, C3, C4A, C4BPA, C4BPB, C6, C9, CALCOCO2, CALM1, CD5L, CDC23, CDC42BPG, CDKN1A, CENPB, CFB, CFH, CLTC, CLU, CMYA5,
CNTN2, COL11A2, COL6A6, CP, CYLD, DNA2, DST, DUOX1, DYSF, DZIP1, EBNA1BP2, EIF4G2, EIF5A2, ENTREP1, EPS15, EPYC, F2, FBXW5, FGA, FGB, FGG, FLII, FMR1, FN1, FOS,
FTH1, FXR2, GABARAP, GABARAPL1, GABARAPL2, GC, GCC2, GNAS, GRM1, GTF3A, HACE1, HMMR, HP, HPR, HRG, HSPA9, HTT, IGFALS, IGHG2, IGLC2, IGLL5, IKBKE, IRF3, ITIH1, ITIH2,
ITIH4, KANSL1L, KCTD17, KIAA0753, KIRREL1, KLC1, KNG1, LBP, LETM1, LNX2, LUM, MACF1, MAP1LC3A, MAP1LC3B, MAVS, MIB1, MPP1, MTPAP, MYH3, MYO6, NDUFAF2, NEB, ORM2, PALS2, PDHA1,
PIAS4, PKN2, PLG, PLK1, POLR1C, PON1, PON3, PPARG, PROS1, RAB11A, RAB11B, RAB12, RAB14, RAB25, RAB4A, RAB8A, RBBP5, RIPK1, RNF11, RPL37A, RTN3, SAA2, SAA4, SERPINA1, SERPIND1,
SHBG, SLF2, SLMAP, SNX6, SOD1, SPTLC2, SQSTM1, SURF2, SYNGAP1, TANK, TAX1BP1, TBC1D17, TBK1, TBKBP1, TFRC, TNF, TNFRSF1A, TNIP1, TRADD, TRAF2, TRAF3, TRIM33, TTN, TTR, TUBB,
TUBB1, TUBB2A, TUBB2B, TUBB3, TUBB4A, TUBB4B, TUBB6, TUBB8, TXLNA, UBA52, UBB, UBC, UBE2L3, UBXN1, UQCRQ, USP12, VCP, VTN, VWF, WASHC3, WDR20, WDR48, YWHAB, YWHAG, YWHAH,
YWHAQ, YWHAZ, ZDHHC17, ZMAT2, ZNF181, ZNF302, ZNF384, ZNF426, ZNF711

Gene set: OPTN
optineurin. This gene encodes the coiled-coil containing protein optineurin. Optineurin may play a role in normal-tension glaucoma and adult-onset primary open angle glaucoma. Optineurin interacts with adenovirus E3-14.7K protein and may utilize tumor necrosis factor-alpha or Fas-ligand pathways to mediate apoptosis, inflammation or vasoconstriction. Optineurin may also function in cellular morphogenesis and membrane trafficking, vesicle trafficking, and transcription activation through its interactions with the RAB8, huntingtin, and transcription factor IIIA proteins. Alternative splicing results in multiple transcript variants encoding the same protein. [provided by RefSeq, Jul 2008] (NCBI Entrez Gene Database, 10133)
Link: http://www.ncbi.nlm.nih.gov/gene/10133
